Gene list: youth
Species: Homo sapiens
Database: Harmonizome dataset GeneRIF Biological Term Annotations
Set type: biological term
Association: gene-biological term associations from literature-supported statements describing functions of genes
Measurement: association by literature curation

Genes (29):
ABCC8, ADIPOQ, ATP1A2, CHI3L1, COMT, CRHR1, CST3, CYP2A6, DRD4, EDN1, FTO, GHRL, GNAS, GNB3, HNF1A, INS, INSIG2, KCNJ11, MAOA, MC4R, NUCB2, OXTR, PYY, RBP4, SERPINF1,
SLC6A3, SLC6A4, TCF7L2, UCP3
